Phenotype: normal actin monomer binding
Species: Schizosaccharomyces pombe
Database: PomBase single-locus phenotype annotations
Description: A molecular function phenotype in which the binding of a protein to one or more actin monomers is normal (i.e. indistinguishable from wild type). The relevant actin-binding protein may be encoded by the mutated gene, or by a different gene.
Identifier: FYPO:0006305
Synonyms: normal G-actin binding
Parent terms: is a normal protein-protein interaction

Genes whose perturbation gives this phenotype (1):
- adf1 (cofilin): adf1-M3 (amino_acid_mutation, Not assayed or wild type, Other) PMID:22024167; adf1-M2 (amino_acid_mutation, Not assayed or wild type, Other) PMID:22024167
